# JUN kinase kinase activity

Organism: Caenorhabditis elegans
Source: Gene Ontology annotations
Aspect: molecular function
Evidence codes: IDA direct assay

Catalysis of the phosphorylation of tyrosine and threonine residues in a c-Jun NH2-terminal kinase (JNK), a member of a subgroup of mitogen-activated protein kinases (MAPKs), which signal in response to cytokines and exposure to environmental stress. JUN kinase kinase (JNKK) is a dual-specificity protein kinase kinase and requires activation by a serine/threonine kinase JUN kinase kinase kinase.

Genes annotated directly (2):
- jkk-1 (Dual specificity mitogen-activated protein kinase kinase jkk-1): enables, IDA (has input jnk-1) PMID:10393177
- mek-1 (Dual specificity mitogen-activated protein kinase kinase mek-1): enables, IDA PMID:11566876

Identifier: GO:0008545
Synonyms: JNKK
Parent terms: is a MAP kinase kinase activity
